# PPAR Alpha Pathway

Organism: Homo sapiens
Source: miEAA, miRPathDB WikiPathways mature

microRNAs (22):
hsa-miR-135a-5p, hsa-miR-135b-5p, hsa-miR-155-5p, hsa-miR-196b-5p, hsa-miR-19a-3p, hsa-miR-206, hsa-miR-29a-3p, hsa-miR-33a-5p, hsa-miR-34a-3p, hsa-miR-34a-5p, hsa-miR-34b-3p, hsa-miR-34b-5p, hsa-miR-34c-5p, hsa-miR-378a-3p, hsa-miR-449a, hsa-miR-4691-3p, hsa-miR-4720-3p, hsa-miR-4804-3p, hsa-miR-488-5p, hsa-miR-494-3p, hsa-miR-622, hsa-miR-6757-5p
